Organism: Xenopus laevis
Source: Alliance of Genome Resources disease annotations
Evidence codes: IEA electronic annotation

Associated genes (70):
- gsr.L (glutathione reductase L homeolog): implicated via orthology, IEA based on GSR (Hsa)
- sod1.L (superoxide dismutase 1 L homeolog): marker via orthology, IEA based on SOD1 (Hsa)
- ppargc1a.S (PPARG coactivator 1 alpha S homeolog): implicated via orthology, IEA based on PPARGC1A (Hsa)
- cfi.S (complement factor I S homeolog): implicated via orthology, IEA based on CFI (Hsa)
- cfh.L (complement factor H L homeolog): implicated via orthology, IEA based on CFH (Hsa)
- cfb.S (complement factor B S homeolog): implicated via orthology, IEA based on CFB (Hsa)
- kdr.S (kinase insert domain receptor S homeolog): implicated via orthology, IEA based on KDR (Hsa)
- mmp9.S (matrix metallopeptidase 9 gene 1 S homeolog): marker via orthology, IEA based on MMP9 (Hsa)
- apoe.S (apolipoprotein E S homeolog): implicated via orthology, IEA based on APOE (Hsa)
- samd7.L (sterile alpha motif domain containing 7 L homeolog): implicated via orthology, IEA based on SAMD7 (Hsa)
- adipor1.L (adiponectin receptor 1 L homeolog): implicated via orthology, IEA based on ADIPOR1 (Hsa)
- cdkn1a.L (cyclin-dependent kinase inhibitor 1A L homeolog): marker via orthology, IEA based on CDKN1A (Hsa)
- srsf10.L (serine/arginine-rich splicing factor 10 L homeolog): marker via orthology, IEA based on SRSF10 (Hsa)
- crp.2.L (C-reactive protein, pentraxin-related, gene 2 L homeolog): marker via orthology, IEA based on CRP (Hsa) | implicated via orthology, IEA based on CRP (Hsa)
- ccr2.S (chemokine (C-C motif) receptor 2 S homeolog): marker via orthology, IEA based on CCR2 (Hsa)
- abca4.L (ATP binding cassette subfamily A member 4 L homeolog): implicated via orthology, IEA based on ABCA4 (Hsa)
- serpine1.S (serpin peptidase inhibitor, clade E (nexin, plasminogen activator inhibitor type 1), member 1 S homeolog): marker via orthology, IEA based on SERPINE1 (Hsa)
- efemp1.S (EGF containing fibulin extracellular matrix protein 1 S homeolog): marker via orthology, IEA based on EFEMP1 (Hsa)
- serpinf1.L (serpin peptidase inhibitor, clade F (alpha-2 antiplasmin, pigment epithelium derived factor), member 1 L homeolog): marker via orthology, IEA based on SERPINF1 (Hsa)
- serpine1.L (serpin peptidase inhibitor, clade E (nexin, plasminogen activator inhibitor type 1), member 1 L homeolog): marker via orthology, IEA based on SERPINE1 (Hsa)
- mmp9.2.L (matrix metallopeptidase 9 gene 2 L homeolog): marker via orthology, IEA based on MMP9 (Hsa)
- fbn2.S (fibrillin 2 (congenital contractural arachnodactyly) S homeolog): implicated via orthology, IEA based on FBN2 (Hsa)
- crp.2.S (C-reactive protein, pentraxin-related, gene 2 S homeolog): marker via orthology, IEA based on CRP (Hsa) | implicated via orthology, IEA based on CRP (Hsa)
- bmp4.L (bone morphogenetic protein 4 L homeolog): marker via orthology, IEA based on BMP4 (Hsa)
- apoe.L (apolipoprotein E L homeolog): implicated via orthology, IEA based on APOE (Hsa)
- esr1.L (estrogen receptor 1 L homeolog): implicated via orthology, IEA based on ESR1 (Hsa)
- efemp1.L (EGF containing fibulin extracellular matrix protein 1 L homeolog): marker via orthology, IEA based on EFEMP1 (Hsa)
- cfi.L (complement factor I L homeolog): implicated via orthology, IEA based on CFI (Hsa)
- cacng3.S (calcium channel, voltage-dependent, gamma subunit 3 S homeolog): implicated via orthology, IEA based on CACNG3 (Hsa)
- cfb.L (complement factor B L homeolog): implicated via orthology, IEA based on CFB (Hsa)
- fas.S (Fas cell surface death receptor S homeolog): marker via orthology, IEA based on FAS (Hsa)
- cacng3.L (calcium channel, voltage-dependent, gamma subunit 3 L homeolog): implicated via orthology, IEA based on CACNG3 (Hsa)
- tra2b.L (transformer 2 beta homolog L homeolog): marker via orthology, IEA based on TRA2B (Hsa)
- ercc2.L (excision repair cross-complementation group 2 L homeolog): implicated via orthology, IEA based on ERCC2 (Hsa)
- sirt1.S (sirtuin 1 S homeolog): marker via orthology, IEA based on SIRT1 (Hsa)
- mmp9.2.S (matrix metallopeptidase 9 gene 2 S homeolog): marker via orthology, IEA based on MMP9 (Hsa)
- ppargc1a.L (PPARG coactivator 1 alpha L homeolog): implicated via orthology, IEA based on PPARGC1A (Hsa)
- cdkn1a.S (cyclin-dependent kinase inhibitor 1A S homeolog): marker via orthology, IEA based on CDKN1A (Hsa)
- tra2b.S (transformer 2 beta homolog S homeolog): marker via orthology, IEA based on TRA2B (Hsa)
- c2.L (complement C2 L homeolog): implicated via orthology, IEA based on C2 (Hsa)
- mmp2.S (matrix metallopeptidase 2 S homeolog): implicated via orthology, IEA based on MMP2 (Hsa)
- bmp4.S (bone morphogenetic protein 4 S homeolog): marker via orthology, IEA based on BMP4 (Hsa)
- htra1.S (htra serine peptidase 1 S homeolog): implicated via orthology, IEA based on HTRA1 (Hsa)
- prph2.S: implicated via orthology, IEA based on PRPH2 (Hsa)
- c3.S (complement C3 S homeolog): implicated via orthology, IEA based on C3 (Hsa)
- fbn2.L (fibrillin 2 (congenital contractural arachnodactyly) L homeolog): implicated via orthology, IEA based on FBN2 (Hsa)
- cfh.S (complement factor H S homeolog): implicated via orthology, IEA based on CFH (Hsa)
- sod1.S (superoxide dismutase 1 S homeolog): marker via orthology, IEA based on SOD1 (Hsa)
- ccr2.L (chemokine (C-C motif) receptor 2 L homeolog): marker via orthology, IEA based on CCR2 (Hsa)
- kdr.L (kinase insert domain receptor L homeolog): implicated via orthology, IEA based on KDR (Hsa)
- nqo1.L (NAD(P)H dehydrogenase, quinone 1 L homeolog): implicated via orthology, IEA based on NQO1 (Hsa)
- crp.L (C-reactive protein, pentraxin-related L homeolog): marker via orthology, IEA based on CRP (Hsa) | implicated via orthology, IEA based on CRP (Hsa)
- hspa8.L (heat shock protein family A (Hsp70) member 8 L homeolog): marker via orthology, IEA based on HSPA8 (Hsa)
- nfe2l2.L (NFE2 like bZIP transcription factor 2 L homeolog): implicated via orthology, IEA based on NFE2L2 (Hsa)
- bax.L (BCL2-associated X protein L homeolog): marker via orthology, IEA based on BAX (Hsa)
- adipor1.S (adiponectin receptor 1 S homeolog): implicated via orthology, IEA based on ADIPOR1 (Hsa)
- prph2.L: implicated via orthology, IEA based on PRPH2 (Hsa)
- nfe2l2.S (NFE2 like bZIP transcription factor 2 S homeolog): implicated via orthology, IEA based on NFE2L2 (Hsa)
- srsf10.S (serine/arginine-rich splicing factor 10 S homeolog): marker via orthology, IEA based on SRSF10 (Hsa)
- best1.S (bestrophin 1 S homeolog): implicated via orthology, IEA based on BEST1 (Hsa)
- prom1.L (prominin 1 L homeolog): implicated via orthology, IEA based on PROM1 (Hsa)
- samd7.S (sterile alpha motif domain containing 7 S homeolog): implicated via orthology, IEA based on SAMD7 (Hsa)
- esr1.S (estrogen receptor 1 S homeolog): implicated via orthology, IEA based on ESR1 (Hsa)
- crp.4.L (C-reactive protein, pentraxin-related, gene 4 L homeolog): marker via orthology, IEA based on CRP (Hsa) | implicated via orthology, IEA based on CRP (Hsa)
- sirt1.L (sirtuin 1 L homeolog): marker via orthology, IEA based on SIRT1 (Hsa)
- gstm1.S (glutathione S-transferase mu 1 S homeolog): marker via orthology, IEA based on GSTM1 (Hsa) | implicated via orthology, IEA based on GSTM1 (Hsa)
- bax.S (BCL2-associated X protein S homeolog): marker via orthology, IEA based on BAX (Hsa)
- c3.L (complement C3 L homeolog): implicated via orthology, IEA based on C3 (Hsa)
- best1.L (bestrophin 1 L homeolog): implicated via orthology, IEA based on BEST1 (Hsa)
- htra1.L (htra serine peptidase 1 L homeolog): implicated via orthology, IEA based on HTRA1 (Hsa)

Further genes annotated to more specific terms (66):
- rp1l1.S (retinitis pigmentosa 1 like 1 S homeolog)
- anxa5.S (annexin A5 S homeolog)
- ctnna1.L (catenin alpha 1 L homeolog)
- elovl4.S (ELOVL fatty acid elongase 4 S homeolog)
- impg2.L (interphotoreceptor matrix proteoglycan 2 L homeolog)
- hif1a.S (hypoxia inducible factor 1 subunit alpha S homeolog)
- impg1.L (interphotoreceptor matrix proteoglycan 1 L homeolog)
- cdh3.S (cadherin 3 S homeolog)
- loxl1.L (lysyl oxidase like 1 L homeolog)
- il6.S (interleukin 6 S homeolog)
- rax2.L (retina and anterior neural fold homeobox 2 L homeolog)
- clec3b.L (C-type lectin domain family 3 member B L homeolog)
- igfbp2.S (insulin like growth factor binding protein 2 S homeolog)
- elovl4.L (ELOVL fatty acid elongase 4 L homeolog)
- impg1.S (interphotoreceptor matrix proteoglycan 1 S homeolog)
- anxa5.L (annexin A5 L homeolog)
- ctnna1.S (catenin alpha 1 S homeolog)
- igf1r.S (insulin like growth factor 1 receptor S homeolog)
- impg2.S (interphotoreceptor matrix proteoglycan 2 S homeolog)
- pdgfb.S (platelet derived growth factor subunit B S homeolog)
- sod2.L (superoxide dismutase 2 L homeolog)
- timp2.L (TIMP metallopeptidase inhibitor 2 L homeolog)
- apob.L (apolipoprotein B L homeolog)
- cdh3.L (cadherin 3 L homeolog)
- pdgfb.L (platelet derived growth factor subunit B L homeolog)
- fbln5.L (fibulin 5 L homeolog)
- loxl1.S (lysyl oxidase like 1 S homeolog)
- igf1.S (insulin like growth factor 1 S homeolog)
- rpgr.S (retinitis pigmentosa GTPase regulator S homeolog)
- il6.L (interleukin 6 L homeolog)
- gstt1.L (glutathione S-transferase theta 1 L homeolog)
- epo.L (erythropoietin L homeolog)
- flt1.S (fms-related tyrosine kinase 1 S homeolog)
- c9.L (complement C9 L homeolog)
- mapkapk3.L (MAPK activated protein kinase 3 L homeolog)
- hmcn1.L (hemicentin 1 L homeolog)
- rp1l1.L (retinitis pigmentosa 1 like 1 L homeolog)
- timp3.L (TIMP metallopeptidase inhibitor 3 L homeolog)
- rax2.S (retina and anterior neural fold homeobox 2 S homeolog)
- vegfa.L (vascular endothelial growth factor A L homeolog)
- igf1.L (insulin like growth factor 1 L homeolog)
- mapkapk3.S (MAPK activated protein kinase 3 S homeolog)
- nos3.L (nitric oxide synthase 3 L homeolog)
- mthfr.L (methylenetetrahydrofolate reductase (NAD(P)H) L homeolog)
- tlr2.L (toll like receptor 2 L homeolog)
- rdh8.L (retinol dehydrogenase 8 L homeolog)
- epo.S (erythropoietin S homeolog)
- apob.S (apolipoprotein B S homeolog)
- pdgfrb.S (platelet-derived growth factor receptor, beta polypeptide S homeolog)
- sod2.S (superoxide dismutase 2 S homeolog)
- igfbp2.L (insulin like growth factor binding protein 2 L homeolog)
- flt1.L (fms-related tyrosine kinase 1 L homeolog)
- igf1r.L (insulin like growth factor 1 receptor L homeolog)
- mthfr.S (methylenetetrahydrofolate reductase (NAD(P)H) S homeolog)
- fgf2.S (fibroblast growth factor 2 S homeolog)
- timp3.S (TIMP metallopeptidase inhibitor 3 S homeolog)
- fbln5.S (fibulin 5 S homeolog)
- fgf2.L (fibroblast growth factor 2 L homeolog)
- tlr3.L (toll like receptor 3 L homeolog)
- gstp1.L (glutathione S-transferase pi 1 L homeolog)
- clu.L (clusterin L homeolog)
- tlr2.S (toll like receptor 2 S homeolog)
- timp2.S (TIMP metallopeptidase inhibitor 2 S homeolog)
- hif1a.L (hypoxia inducible factor 1 subunit alpha L homeolog)
- vegfa.S (vascular endothelial growth factor A S homeolog)
- rdh8.S (retinol dehydrogenase 8 S homeolog)

Disease: macular degeneration
A retinal degeneration characterized by gradual deterioration of light-sensing cells in the tissues at the back of the eye and has symptom vision loss.
Identifier: DOID:4448
Synonyms: macular degeneration of retina; macular degenerations; macular dystrophies; macular dystrophy; MACULAR DYSTROPHY WITH OR WITHOUT CONE DYSFUNCTION; MACULAR DYSTROPHY WITH OR WITHOUT EXTRAOCULAR FEATURES
Parent terms: is a retinal degeneration; is a Diseases of the Aged
Child terms with annotated genes: occult macular dystrophy (2); vitelliform macular dystrophy (10); bestrophinopathy (2); patterned macular dystrophy (8); retinitis pigmentosa 91 (3); retinal macular dystrophy (2); Sorsby's fundus dystrophy (2); congenital hypotrichosis with juvenile macular dystrophy (2); ectodermal dysplasia, ectrodactyly, and macular dystrophy syndrome (2); Kuhnt-Junius degeneration (46); degeneration of macula and posterior pole (71); macular retinal edema (17); X-Linked Macular Dystrophy (1)
